Organism: Homo sapiens
Source: miEAA, NPInter mature

microRNAs (2):
hsa-miR-138-1-3p, hsa-miR-149-3p

microRNA set: RGS12
